Organism: Homo sapiens
Source: miEAA, GO Annotations indirect mature

microRNAs (3):
hsa-let-7f-1-3p, hsa-let-7g-3p, hsa-let-7i-3p

microRNA set: C zone (GO:0014705)
